Organism: Danio rerio
Source: ZFIN single-gene phenotypes, by affected structure or process
Aspect: molecular function

Genes whose perturbation gives this phenotype (1):
- g6pd: (decreased occurrence) AB + CRISPR1-g6pd ZDB-PUB-181004-3

Phenotype: glucose-6-phosphate dehydrogenase activity
Catalysis of the reaction: D-glucose 6-phosphate + NADP+ = D-glucono-1,5-lactone 6-phosphate + NADPH + H+.
Identifier: GO:0004345
Synonyms: 6-phosphoglucose dehydrogenase activity; D-glucose 6-phosphate dehydrogenase activity; G6PDH; glucose 6-phosphate dehydrogenase (NADP) activity; glucose-6-phosphate 1-dehydrogenase activity; NADP-dependent glucose 6-phosphate dehydrogenase activity
Parent terms: is a oxidoreductase activity, acting on the CH-OH group of donors, NAD or NADP as acceptor
